Factor: Hes1 (hes family bHLH transcription factor 1)
Species: Mus musculus
Database: ChIP-Atlas target genes
Method: ChIP-seq peaks within 1 kb of the transcription start site, averaged over public experiments; at most 1,000 genes are listed

Genes ranked by mean peak score (1000):
Il6ra, Mbd3, Maf, Prep, Ddhd2, Trim36, Sh2b3, Mapk6, Spred2, Fam3c, Rab6a, Clptm1l, Smad1, Slc25a32, Dcaf13, Azin1, Tigd5, Eef1d, Rnf19b, Ppp1r3e, Tmem42, Slc16a6, Arsg, Utf1, Ascc3,
Myo1b, Fbxl4, Stambpl1, Cyth1, Enc1, Tmem65, Polg, Trim37, Mcur1, Slc25a25, Naif1, H1f0, Trim65, Pdia3, Catsper2, Rc3h1, Trpm7, Plekho1, Rpl10a, Phospho1, Nampt, Runx3, Mef2a, Gne, Cbfb,
Foxe3, Map3k2, Usp34, Elf2, Ccny, Ier5, Tmem165, Pim1, Itgav, Lrrc8b, Atp1b3, Mbnl1, Ciart, Arpc2, Ppp1r9b, Noxo1, Gfer, Klhl21, Ywhah, Mios, Fam162a, Mix23, Crtc1, Ldb1, Rbpj,
Ivns1abp, Ddi2, Tob1, Ankle2, Tprkb, Nat8f1, Trmt2a, Ranbp1, Raly, Ern1, Shld2, Glud1, Nfatc1, Bcar3, Birc2, Trim35, Map4k5, Atl1, Lrrfip2, Sh3glb1, Znrf1, Piezo1, Fbxo6, Colgalt1, Pgrmc2,
Abr, Gtf3a, Wdhd1, Socs4, Kdm4c, Zfp3, Rcbtb1, Fnip1, Tasor, Dusp2, 4921524J17Rik, Kdm2a, Rbms1, Pdlim5, Dcaf5, Dennd4b, Rrn3, Ppp3cb, Gtf2e2, Cdk17, Dbndd2, Rnf187, Lyrm4, Fars2, Ncoa7,
Cdk13, Clip1, Srsf3, Metrnl, Ccno, Bnip3, Nudt3, Pdp1, Fgfbp3, Plxnd1, Gphn, Cdc42ep3, Stag1, Nfe2l2, Smim14, Sptan1, Calm3, Tmem245, Pbrm1, Lipt2, Cmip, Mindy2, Atf3, Lmnb1, Cyrib,
Dock8, Msl2, Setd4, Nhlrc2, Dclre1a, Eef2k, Znrf2, Galnt7, Pcbd2, Ankrd12, Rnf115, Polr3c, Tprn, E2f5, 2300009A05Rik, Btaf1, Crtc3, Tars3, Dnajc1, Sgms1, Bend3, Ddx59, Syncrip, Ptprj, Tab2,
Inpp4b, Slc25a33, Rhobtb1, A930033H14Rik, Tmem123, Phldb1, Chka, Sft2d3, Ube3a, Tent4a, Bbx, Ppib, Tomm20, BC107364, Rexo2, Zfp451, Ninj1, Exoc5, Ap5m1, D16Ertd472e, Zfp692, Trp53rka, Pdxk, Egr1, Nek6,
Vac14, Hipk3, Foxo3, Bach1, Tbc1d1, Sccpdh, Tbk1, Kdm1a, Eid1, Tmem120b, Ado, Cebpd, Ccdc88a, Gpr137b, Rgl1, Rsbn1l, Adpgk, Rpl14, Marveld1, Arf6, Pik3ca, Grsf1, Canx, Bsg, Fbxw4,
Srsf6, Dock7, Rfng, Hint1, Gps1, Srd5a1, Nsun2, Snx14, Susd6, Peak1, Hmg20a, Eci1, Hipk2, Cutc, Cox15, Nr3c1, Nadk2, Tsc22d1, Mbtps2, Plekhf2, 2510009E07Rik, Irf2bpl, Cd83, Tm2d2, Adam9,
Clic4, Stac2, Efcab14, Tsnax, Tet3, Taok2, Sun2, Retreg1, Setd3, Ccnk, Dnaja2, Adprs, Cdk6, Ppp4r2, Pde7a, Atf1, Usp4, Dennd1a, Tm9sf3, Mafb, Sptssa, Higd1a, Nudt4, Fkbp4, Trim44,
Rgcc, Pik3c2b, Lrrc10b, Dis3l, Coa8, Bag5, Asxl2, Crem, Mex3b, Usp28, Gfpt1, Dhx15, Dr1, Cpeb2, Imp3, Dgkz, Me2, Ube2d3, Sema4b, Agpat2, Bacc1, Jak2, Arid5a, Prkag2, Frat2,
Smad3, Gramd1b, Heca, Fam53a, Slc38a2, Pik3cb, Ppp3cc, Fubp1, Dnajb4, Mcl1, Ltbr, Ybx3, Slc16a10, Gnpnat1, Pparg, Slc44a1, Pam, Lasp1, Hmga1b, Hmga1, Natd1, Tpt1, Dmxl2, Arrb1, Erbin,
Ecpas, Tbc1d9, Ska3, Mrpl57, Wdr53, Fbxo45, Ppp4r1, Ube2q1, Sav1, Rnft1, Nupr2, Rel, Psmc2, Dnajc2, Epm2a, Lrrc58, Ptpdc1, Lemd2, Prr3, Gnl1, Ccdc134, Tsc22d3, Bnc2, Tef, Zfand5,
Phf14, Coxfa4, Unc5b, Fxr1, Crtap, Irf2bp2, Stard7, Itsn2, Rrp1b, Eif3j2, Eif3j1, Ccdc171, Ppp3r1, Focad, Ppa2, Qki, Rnf103, Cd47, Cmtm7, Nkx1-1, Hsd17b8, Arpc5, Slc25a36, Zfp672, Setd5,
Qrich1, Pim3, Ctbp2, Macir, Galnt11, Fkbp1a, B4galt1, Yaf2, Vdac1, Rnf170, Lbr, Hook3, Gclm, Eeig2, Kpna3, Etv6, Surf4, Stkld1, Plxnc1, Phf20, Slc72a1, Gpn3, Fam216a, Osbpl1a, Arl6,
Slc35a1, Rif1, Ext1, Zfp706, Klf13, Esco1, Odad4, Otud1, Ints6, Tal1, C1qbp, Tomm70a, Notch2, Tnrc6c, P2ry1, Inka1, Atf7, Ccnd3, Top2b, Kpnb1, Zbtb44, Nlgn2, Gtf2a1, Eif4ebp1, Alkbh5,
Slc31a2, Med14, Lypla1, Zfp639, Cpne2, Thap4, Sumo3, Atg4b, Smc6, Noc2l, Gen1, Whrn, Shtn1, Kbtbd13, Rnf149, Plekhg1, Gpbp1, Ldha, Herpud2, Zbtb25, Zbtb1, Dap, Tpbgl, Tle1, Prpsap1,
Fndc10, Noct, Cadm1, Birc6, Atg16l1, Retreg2, Cnppd1, Tdrd7, Il6st, Rictor, Dpysl2, Ankrd11, Asap1, Aebp2, Ppa1, Aven, Slc41a2, Poglut3, Satb2, Bltp2, Josd1, 2810459M11Rik, Dipk2a, Cln5, Capza2,
Tfdp2, Ptbp3, Ube3d, Btbd1, Gsr, C2cd2, Agps, Hgh1, Ss18, Ptprm, Ppp1cb, Tnip2, Sinhcaf, Fam53b, Socs1, Map4, Pde4a, Nup50, Gnaq, Tjp2, Set, Rxylt1, Dag1, Seh1l, Adipor1,
Ube2n, Kbtbd2, Pdk1, Pkd1, Klf9, Csde1, Nbeal1, Spred1, A430005L14Rik, Uri1, Larp1b, Srsf10, Rgmb, Nme4, Larp1, Gars1, Sik2, Tbc1d9b, Cox5a, Tmem266, Chd1l, Adss, Smyd2, Pip4p2, Zcwpw1,
Mepce, Dap3, Usp1, Pus7, Pld2, Tiparp, Fcho2, Ptpmt1, Smco4, Ccne2, Atp10a, Rpl7, Rdh10, Mzt1, Bora, Sh3pxd2b, Pelo, Iba57, Xpo7, Slc5a3, Phlda3, Mrps6, Ypel5, Asph, Uck2,
Abcf1, Knop1, Iqck, Gpr176, Vav3, Rev1, Prkaca, Naa16, Impdh1, Fam20c, Bag3, Pacs1, Itsn1, Dot1l, Cryzl1, Ssr1, Vps26c, Klf11, Ggta1, N4bp2, Faf1, Arl8a, Acbd6, Pdxp, B3galnt2,
Kcnk6, Etnk1, Map3k8, Ddx50, Arih2, Ankrd10, Ski, Commd7, Fam91a1, Dhrs13, Camk2d, Phf7, Gopc, Bap1, Rnpepl1, Frmd6, Pts, Raph1, Nrp2, Tarbp1, Malt1, Abcb1b, Trib1, Ppp1r13b, Pabpc4,
Dusp5, Camk1d, Vhl, Stat5b, Vma21, Capn2, Zdhhc5, Rasal2, Qng1, Oxct1, Fbxo30, Trak1, Tmem185b, Cdc42bpb, Kctd12, Ppm1h, Pcyt1a, Rcbtb2, Arhgdia, Tlnrd1, Rps8, Mesd, Jmjd1c, Akap7, Nr4a2,
Klf4, Agap3, Pmf1, Pdik1l, Zfp326, Sash1, Smad7, Ikbkb, Tmem64, St3gal1, Fut8, Tmem170b, Cables1, Eea1, Il10rb, Ets1, Ulk2, Ube2j1, Nav2, Sdf4, B3galt6, Csrnp1, Ssbp1, Pkn2, Sertad2,
Elmo1, Mgat1, Sfmbt1, Appl1, Msi2, Itgb1, Fryl, Atp2b1, Arrdc3, Npepps, Dyrk1a, Mtss1, Llgl1, Dhrs11, Zkscan6, Pvr, Mtmr2, Junb, Rnf111, Notch1, Shprh, Polr2b, Noa1, Pik3ap1, Kansl2,
Ttc39c, Nudt19, Klf16, Ptpn1, Herpud1, Rnf38, Rab3gap2, Ppp2r5a, Hk1, Rasa1, Tesmin, Pcmtd1, Odc1, Lrp11, Agtpbp1, Lrfn4, Ggnbp2, Stxbp6, Atxn1, Txnrd3, Pex2, Cep43, Cebpb, Trim8, Rgs19,
Lap3, Taf4b, Vdac3, Utp14b, Map3k14, Acsl3, Gjd3, Patl1, Coq10a, Cc2d1b, Ppp1r3d, Nacc2, Fam217b, Tusc1, Pm20d2, Brd4, Pkp4, Ccdc148, Wdr1, Tmem135, Sntb2, Serbp1, Map3k1, Gmds, Hsf4,
Actb, Pacsin2, Tagap1, Dek, Tatdn2, Hilpda, G3bp1, Mia2, Scaf11, Nans, Hmga2, Dennd2c, Arih1, Xylt2, Vps13a, Snrk, Emilin2, Zbtb2, Peds1, Rap1gds1, Kcna3, Zfp280d, Nt5c2, Mmaa, Arhgap35,
Usp53, Kdm7a, Erc1, Cnnm4, Utp4, Derpc, Chtf8, Rpp25, Camkk2, Abcc4, Spen, Fsd1l, Sh3pxd2a, Spry1, Rras2, Tigd2, Skil, Lcorl, Tpst2, Mocs3, Dpm1, Ift88, Ankrd63, Eif5, Lamc1,
Ina, Uhrf2, Atp2c1, St7, Sirt1, Cd2ap, Atxn7l3, Socs2, Iqch, Aagab, Tpr, Odr4, Slc30a1, Cltc, Ccnl1, Nrf1, Rrs1, Carnmt1, Zswim6, Usp24, Trim7, Ptger3, Pitpnc1, Cdk14, Dlgap4,
Zbed4, Tmem131l, Ttll5, Slc20a1, Erg28, Srr, Smg6, Tas1r1, Nol9, Fbxo4, Ywhaq, Hsp90aa1, Dapk1, Gbe1, Flt3, Man2a1, Lrp12, Carmil1, Cpsf6, Zc3h12c, Ssbp3, Vps26a, Mrps7, Gga3, Cdyl,
Tle4, P2rx4, Anp32b, Antxr2, Bcl7c, Chst3, Shb, Degs1, Samd1, Itprid2, Dnaaf2, Mphosph9, Mafg, Mtrfr, Sh2b2, Bcl2l11, Rela, Xpot, Tsr1, Sgsm2, Scoc, Smim15, Map3k5, Cul1, Snx7,
Ikzf1, Ero1a, Cnot2, Tmem179b, Mcmbp, Bcap29, Setd2, Otulinl, Mrpl45, Scaf8, Galc, Atp11b, Rab10, Slc25a39, Ndrg1, Stk17b, Kctd6, Asap2, Adprh, Mxd3, Nefh, Git2, Ap1b1, Eif3a, Txnrd1,
Mllt1, Eif4ebp2, Zfp407, Pigl, Ncor1, Coro1c, Smarca4, Gsn, E2f3, Rap2b, Gpcpd1, Abtb2, Amfr, Trim33, Ppm1a, Polr3e, Ttc3, Smtnl2, Pigp, Ier5l, Atp1a1, Eif4e2, Fnbp1l, Pacs2, H6pd,
Tkt, Ipmk, Safb2, Safb, Irf2, Eepd1, Nab2, Cnot6l, Tifa, Parp12, Brwd1, Sesn1, Rpl22, Trim47, Trim28, Nes, Elk4, Ppia, Marchf8, Il12rb2, Crebbp, Socs5, Rab43, Crlf3, Carm1,
Nfkb1, Fbxo33, Wbp4, Macroh2a1, Elf1, Prkca, Pfn1, Rab2a, Hhex, Shisa8, Diaph1, Ythdf2, P2ry2, Ino80d, Dock10, Tfap4, Pxdc1, Fam98c, Kbtbd3, Aasdhppt, Zdhhc3, Mfhas1, Exosc7, Klf3, Fam78a,
Cry1, Atg12, Ap3s1, Tex30, Septin11, Ube2k, Rdx, Serf2, Hivep1, Pde8a, Pcgf5, Chrac1, Pcgf2, Bbc3, Spns2, Snx9, Pura, Prrc2c, Mpzl1, Urgcp, Cox20, Cdkn2aip, Dennd6a, Cnnm3, Gmeb2,
Pigw, Myo5a, Myo19, Maco1, Eef1a1, Arl4c, Rbm33, Mcfd2, Tex264, Ric1, Gan, Thap1, P2rx5, Atad3a, Tsen54, Tet2, Washc4, Rasd2, Nanos1, Runx1, Edem1, Batf3, Pfkfb3, Gmfb, Ascl1
